Organism: Schizosaccharomyces pombe
Source: Gene Ontology annotations
Aspect: biological process
Evidence codes: IBA biological aspect of ancestor; IEA electronic annotation

Genes annotated directly (1):
- cut8: involved in, IEA; IBA

GO term: proteasome localization
Any process in which the proteasome is transported to, or maintained in, a specific location.
Identifier: GO:0031144
Synonyms: establishment and maintenance of proteasome localization; proteasome localisation
Parent terms: is a protein-containing complex localization
